Organism: Rattus norvegicus
Source: Rat Genome Database disease ontology annotations
Evidence codes: IDA direct assay; IEP expression pattern; ISO sequence orthology

Genes annotated directly (3):
- Il10 (interleukin 10): treatment, IDA PMID:22553604
- Il1b (interleukin 1 beta): ISO PMID:9618720
- Pparg (peroxisome proliferator-activated receptor gamma): IEP PMID:24194635

Disease: Eye Burns
Injury to any part of the eye by extreme heat, chemical agents, or ultraviolet radiation.
Identifier: DOID:9000173
Synonyms: Eye Burn
Parent terms: is a Eye Injuries; is a Burns
